Organism: Dictyostelium discoideum
Source: Gene Ontology annotations
Aspect: biological process
Evidence codes: IEA electronic annotation

Genes annotated directly (1):
- msh5 (DNA mismatch repair protein): involved in, IEA

Further genes annotated to more specific terms (23):
- ercc4 (DNA excision repair protein 4)
- DDB_G0284175 (hypothetical protein)
- DDB_G0284139 (hypothetical protein)
- DDB_G0273611 (hypothetical protein)
- mnd1 (meiotic nuclear division protein 1)
- DDB_G0273139 (hypothetical protein)
- hop2 (hypothetical protein)
- DDB_G0284275 (hypothetical protein)
- rad54 (CHR group protein)
- DDB_G0288725 (hypothetical protein)
- DDB_G0279111 (AAA ATPase domain-containing protein)
- DDB_G0284227 (hypothetical protein)
- DDB_G0268216 (hypothetical protein)
- rad54b (CHR group protein)
- DDB_G0285287 (hypothetical protein)
- BRIP1 (DEAD/DEAH box helicase)
- DDB_G0284507 (hypothetical protein)
- mus81 (crossover junction endonuclease)
- DDB_G0269498 (hypothetical protein)
- DDB_G0270100 (hypothetical protein)
- DDB_G0284387 (hypothetical protein)
- top2mt (DNA topoisomerase II)
- top2 (DNA topoisomerase II)

GO term: meiosis I
The first meiotic nuclear division in which homologous chromosomes are paired and segregated from each other, producing two haploid daughter nuclei.
Identifier: GO:0007127
Synonyms: meiosis I nuclear division
Parent terms: is a meiosis I cell cycle process; is a meiotic nuclear division
Child terms with annotated genes: reciprocal meiotic recombination (24); homologous chromosome segregation (3)
